Appendicitis_Appendix_GSE9579
Homo sapiens, Harmonizome dataset GEO Signatures of Differentially Expressed Genes for Diseases

Study: GSE9579
Link: http://www.ncbi.nlm.nih.gov/geo/query/acc.cgi?acc=GSE9579
Set type: disease perturbation
Association: gene-disease associations by differential expression of gene following disease perturbation
Measurement: gene expression by microarray

Increased expression (300):
YME1L1, TRAPPC8, WDR26, RPN2, TARS1, GOLGA7, GNL3, SPCS3, ERP44, TIGAR, VAV1, TASL, ADSS2, SLC25A32, ENY2, RBM28, USP14, RAB27A, JAK1, TMED10, OSTM1, HDAC2, GNAI3, ASB6, GTF2H1,
ASNSD1, CCT5, BZW1, ABCE1, COPB1, UBFD1, ZNF292, PUM3, MRPL18, CERT1, PTRH2, GPR65, INTS6, SRPRB, MPHOSPH10, IPO7, RECQL, USP8, IFI16, POLR1C, ARFGAP3, NUCB2, MRPL3, ZNF200, PSMD14,
PRDX4, LGALS8, NRDC, AKAP11, CNPY2, SSB, IL18R1, UBE2D3, SHOC2, BAZ1A, THAP1, RABGGTB, MAK16, DNAJA1, DNM1L, SLC12A9, OSBPL8, PDCD11, RESF1, SELL, ZNF267, MAP3K5, STK4, POLR3F, DOK2,
PWP1, LAP3, ALCAM, H2BC12, RMC1, MRPS6, MARS1, C11orf58, NOP56, TMEM248, REEP5, KIAA0930, WASHC5, ADAR, IL10RA, METTL13, TRIP12, SRP19, PUS1, PSMD12, ADPGK, PLSCR3, TXNL4B, PTP4A2, ILRUN,
SH3GLB1, CWC25, EIF2S1, C6orf120, NAT9, FERRY3, ATP6V1G1, NSMAF, KARS1, PISD, FTSJ3, KDM2A, UBE4A, CLP1, ACTR3, GAPVD1, ENTPD4, CACYBP, CHORDC1, NAT10, U2AF1, EMC7, SNHG3, DNTTIP2, ADO,
ISG20L2, ARL8B, PSMA7, CRNKL1, VBP1, TERF1, DAP3, SDHB, POLR2F, RAB14, TXNDC9, RBM25, CIAO1, PPP2R5E, NDST2, KRIT1, POLR2B, UBE2B, FAM50A, SEC24A, CHCHD2, ABHD18, TOE1, STRAP, DDX56,
UBE2Q1, SERP1, ARCN1, PPP2R3C, UBE2V2, TMEM41B, FLAD1, FAM114A2, SEC16A, MIIP, RGL1, NOC3L, KPNA1, SUB1, CDK17, JTB, EOLA2, TARBP2, UBE2Z, EMC3, TRAPPC3, DGUOK, METTL1, STAG2, VPS26C,
RAN, KPNB1, TLCD5, SACS, KXD1, MSRA, DPM1, TRIT1, RAB8B, TMEM39A, TRAF1, BID, CHST2, HTRA2, SEC23B, NDUFAF1, CELF1, COPS2, TRIM52, TBK1, SEC13, NOTCH1, ADORA2A, CNBP, PPCDC,
OXSR1, SEPTIN2, MIS12, HSPD1, APTX, RPS6KB1, LRRFIP1, CARS1, SLC4A1AP, EIF4H, DDX10, MTHFD2, WDR91, RABEPK, BATF, NRAS, DCPH1, CASP4, UCHL3, AP1G1, WDR12, CFAP298, TMED5, NACA, AHR,
LRP8, TRPS1, TAF1D, WDR45, SPAG7, BPGM, TSG101, CCT7, PACS1, ZNF202, UTP11, CSE1L, ANXA2, PSMD6, ECHDC1, YTHDF1, ARIH1, SRSF4, ARAP1, MTHFS, CAP1, PTPN2, IDS, ZNF271P, SRP54,
PIGF, PFDN2, RPL26L1, POLG, PPP2R2A, PSME3, FAM216A, NSDHL, UNC50, ARL6IP5, LSM1, YIPF1, MRPL19, HAUS7, NKRF, DERL1, HNRNPA1, GDI1, TARDBP, PSMA1, DDX21, USPL1, MSL3, DDX50, AAGAB,
SS18L1, STAT4, PITPNA, IL4R, LAIR2, ANKRD10, USP47, RPL17, GTF2B, MYBBP1A, DENND4B, CCR5, GLA, PML, BIRC3, SLC38A10, GOLGA5, SPCS2, ZNF136, ANXA7, PSMA2, C1GALT1C1, EVI2A, RAP1B, CHI3L2

Decreased expression (300):
ALDH6A1 WDTC1 MGC12488 NTHL1 ATP5MC3 TMEM31 MPST ANTKMT NEO1 FBXO34 FH TLE2 HOXB7 PMM1 PIGT HMGCL ACADS PEX14 MACIR ADGRL1 OR3A3 CSTPP1 TUBB4A IFT70A SPATA2
HES1 ZNF629 PXMP4 FOXN3 AMPH PCNP HEBP2 SLC16A1 BSCL2 MAN1B1 DENND2B AGAP1 NDUFA9 MSH3 MIS18A HMBOX1 CYB5A B3GNT1 NEDD4L SKP1 SYNJ2 CLIP2 GUCA1B ZNF710 SLC37A4
POLR2C MTCH2 AKR1A1 ZDHHC3 ZNF415 CAPN1 RUFY2 CAMK2N1 PARPBP ENTPD5 ENDOD1 FAM174B CRYL1 GPR153 ADD1 TENT5A UCHL1 SMAP1 HADH NTAN1 CHPT1 PINK1 MAGI1 GHITM DAPK2
NDUFA5 LIMS2 TCOF1 SHROOM2 FARP1 BMPR1A EPB41L4B NUDT4 GAS6 SDHAF3 IMPA2 ESD WWP1 HSPA2 DYNLRB1 FMO4 ADK MPC2 HEBP1 SAMM50 MAST2 GCLC LRRC1 CHKA KIF15
ABHD11 WFS1 MRPL2 NFASC XAB2 PPP1R13B ATP2C2 SKIC8 RBP1 REEP4 BRD9 GFOD1 PGAP4 TCF7L1 LAMB2 FMO5 PPP1R9A WAS ADH1A ACOT11 VEZF1 NCOA4 MAP4 SLC2A4RG TTC28
SPHAR CD81 LARP1 PGM1 METRN FAM13A CES3 PELI2 ZFHX4 SRI PLCE1 A2M PDXDC1 SPRY2 PLCD1 TNXB COX7A2P2 TMEM59 CPQ PLEKHG3 MXI1 SYT1 SULT1A2 NCK2 DERA
ERAL1 HOXB6 BTD FXYD6 C1QB LRRFIP2 CSDE1 KIF13B TLE1 PTMA DCAF6 PEBP1 MGRN1 HOXB5 LAMA5 HSD17B11 CHMP3 ARHGEF5 NDUFA6 TAF4 MAP2K5 INSR HSDL2 ECH1 GNG12
SULT1B1 CUX1 FZR1 NET1 SNX7 PPIC BCL2L13 TXN2 MOGAT2 STEEP1 CFH NBEA PTN EFEMP2 PDK2 KLHL7 CHODL SOX15 DDR1 DNMBP PARP6 TNS2 NSD1 PCYT2 MYO1A
MECOM PHLPP1 HADHB SMAGP RASSF3 ISOC1 RUNX1T1 UNC13B UAP1L1 TELO2 CRYM MGST2 FAM3C PCIF1 TAGLN3 THAP4 FEM1C TOB1 PDHA1 OR7E38P AUH OSBPL1A AKR7A2 YWHAQ ATP5PB
ECHS1 GTF2IRD1 SLC27A3 COQ2 TRAPPC9 STAP2 ELMO3 ATP5MF TUBB3 DMAC2L ADD3 APOM CHGB AKAP1 TPGS2 ZNF672 C1QTNF3 NUDT13 SERPING1 LUZP1 TSPAN6 SCCPDH PDLIM1 PSMG1 PPA2
SLC4A4 CTDSP1 ASTN2 TMEM71 GSTA4 CLDN4 AGFG2 ROGDI SOD3 NCOA6 ANXA11 SPATA20 PRPS2 APOO ATP9A ERMP1 TRIM2 INAVA HGC6.3 EEF1G ZKSCAN5 PARD3 HCN4 AKR7A3 TMEM134
DAAM2 HPGDS ITGA3 GIT2 MACO1 NDRG2 GPM6B UBB COL8A2 ETHE1 TCF7L2 USH1C FANCC NBL1 PER3 SORBS2 GALNT12 BPHL SIRT5 FCGRT CST3 ALDH2 CSRP1 CD99 ATP5F1B
